microRNA set: GO0048384 retinoic acid receptor signaling pathway
Species: Rattus norvegicus
Database: miEAA, miRWalk GO mature

microRNAs (2):
- rno-miR-27a-3p
- rno-miR-27b-3p
